Organism: Homo sapiens
Source: Harmonizome dataset DisGeNET Gene-Disease Associations
Set type: disease
Association: gene-disease associations curated from genetic association studies
Measurement: genetic association by data aggregation from genome-wide association and other genetic association studies

Genes (32):
BCR, MSX2, ROPN1L, ZSWIM6, ALX3, AFP, TFAP2A, ATG5, BRAF, CREBZF, C3, ERV3-1, MLH1, PTEN, PPP1R2C, CD38, A1CF, KRT10, PTCH1, VANGL1, ASPA, TMTC3, MUC16, TP53, SHH,
ASIP, TNFRSF8, AKR1C3, KRAS, ASPM, KIT, EGFR

Set: Dermoid Cyst
Link: https://www.disgenet.org/browser/0/1/0/C0011649
